Organism: Mus musculus
Source: miEAA, GO Annotations indirect mature

microRNAs (11):
mmu-miR-15a-5p, mmu-miR-181a-5p, mmu-miR-223-3p, mmu-miR-24-3p, mmu-miR-297a-5p, mmu-miR-335-3p, mmu-miR-340-5p, mmu-miR-362-5p, mmu-miR-425-5p, mmu-miR-758-3p, mmu-miR-9-5p

microRNA set: negative regulation of delayed rectifier potassium channel activity (GO:1902260)
